Organism: Homo sapiens
Source: Harmonizome dataset GeneRIF Biological Term Annotations
Set type: biological term
Association: gene-biological term associations from literature-supported statements describing functions of genes
Measurement: association by literature curation

Genes (100):
- ABL1 (ABL proto-oncogene 1, non-receptor tyrosine kinase)
- ACE (angiotensin I converting enzyme)
- ADA (adenosine deaminase)
- ADIPOQ (adiponectin, C1Q and collagen domain containing)
- ALOX5 (arachidonate 5-lipoxygenase)
- ANXA1 (annexin A1)
- AQP3 (aquaporin 3 (Gill blood group))
- AQP4 (aquaporin 4)
- AREG (amphiregulin)
- ATP4A (ATPase H+/K+ transporting subunit alpha)
- B2M (beta-2-microglobulin)
- BCL2 (BCL2 apoptosis regulator)
- CBLIF (cobalamin binding intrinsic factor)
- CD69 (CD69 molecule)
- CDH1 (cadherin 1)
- CDKN2A (cyclin dependent kinase inhibitor 2A)
- CDX1 (caudal type homeobox 1)
- CDX2 (caudal type homeobox 2)
- CXCL8 (C-X-C motif chemokine ligand 8)
- CYP2C19 (cytochrome P450 family 2 subfamily C member 19)
- CYSLTR1 (cysteinyl leukotriene receptor 1)
- DEFB1 (defensin beta 1)
- DEFB103B (defensin beta 103B)
- DEFB4A (defensin beta 4A)
- ERCC4 (ERCC excision repair 4, endonuclease catalytic subunit)
- F2RL1 (F2R like trypsin receptor 1)
- FAS (Fas cell surface death receptor)
- FASLG (Fas ligand)
- FLNC (filamin C)
- FOXM1 (forkhead box M1)
- FUT2 (fucosyltransferase 2 (H blood group))
- GAST (gastrin)
- GHRL (ghrelin and obestatin prepropeptide)
- HAND1 (heart and neural crest derivatives expressed 1)
- HLA-DQB1 (major histocompatibility complex, class II, DQ beta 1)
- HLA-DRB1 (major histocompatibility complex, class II, DR beta 1)
- HSPA4 (heat shock protein family A (Hsp70) member 4)
- ICAM1 (intercellular adhesion molecule 1)
- IL10 (interleukin 10)
- IL11 (interleukin 11)
- IL17A (interleukin 17A)
- IL18 (interleukin 18)
- IL1A (interleukin 1 alpha)
- IL1B (interleukin 1 beta)
- IL1RN (interleukin 1 receptor antagonist)
- IL4R (interleukin 4 receptor)
- KCNE2 (potassium voltage-gated channel subfamily E regulatory subunit 2)
- KRT20 (keratin 20)
- L1TD1 (LINE1 type transposase domain containing 1)
- LGALS1 (galectin 1)
- LTB4R (leukotriene B4 receptor)
- MADCAM1 (mucosal vascular addressin cell adhesion molecule 1)
- MGMT (O-6-methylguanine-DNA methyltransferase)
- MIR203A (microRNA 203a)
- MIR370 (microRNA 370)
- MKI67 (marker of proliferation Ki-67)
- MLH1 (mutL homolog 1)
- MMP2 (matrix metallopeptidase 2)
- MMP24 (matrix metallopeptidase 24)
- MMP25 (matrix metallopeptidase 25)
- MMP9 (matrix metallopeptidase 9)
- MSH2 (mutS homolog 2)
- MUC1 (mucin 1, cell surface associated)
- MUC2 (mucin 2, oligomeric mucus/gel-forming)
- MUC5B (mucin 5B, oligomeric mucus/gel-forming)
- MUC6 (mucin 6, oligomeric mucus/gel-forming (gene/pseudogene))
- NFKB1 (nuclear factor kappa B subunit 1)
- NOD1 (nucleotide binding oligomerization domain containing 1)
- OGG1 (8-oxoguanine DNA glycosylase)
- PDX1 (pancreatic and duodenal homeobox 1)
- PGA3 (pepsinogen A3)
- PGC (progastricsin)
- POU5F1 (POU class 5 homeobox 1)
- PPP1R1B (protein phosphatase 1 regulatory inhibitor subunit 1B)
- PSCA (prostate stem cell antigen)
- PTGS1 (prostaglandin-endoperoxide synthase 1)
- PTGS2 (prostaglandin-endoperoxide synthase 2)
- PTPN11 (protein tyrosine phosphatase non-receptor type 11)
- RB1 (RB transcriptional corepressor 1)
- RUNX3 (RUNX family transcription factor 3)
- SELE (selectin E)
- SELL (selectin L)
- SHH (sonic hedgehog signaling molecule)
- SLC7A2 (solute carrier family 7 member 2)
- SLPI (secretory leukocyte peptidase inhibitor)
- SST (somatostatin)
- TERT (telomerase reverse transcriptase)
- TFF2 (trefoil factor 2)
- TFF3 (trefoil factor 3)
- TGFA (transforming growth factor alpha)
- TGFB1 (transforming growth factor beta 1)
- THBD (thrombomodulin)
- TLR2 (toll like receptor 2)
- TLR4 (toll like receptor 4)
- TNF (tumor necrosis factor)
- TP53 (tumor protein p53)
- TP53INP1 (tumor protein p53 inducible nuclear protein 1)
- TP73 (tumor protein p73)
- TSLP (thymic stromal lymphopoietin)
- YAP1 (Yes1 associated transcriptional regulator)

Set: gastritis
A stomach disease that is an inflammation of the lining of the stomach.. Inflammation of the GASTRIC MUCOSA, a lesion observed in a number of unrelated disorders.|Inflammation of the stomach. (Experimental Factor Ontology, EFO_0000217)
